tricuspid valve formation
Macaca mulatta, Gene Ontology annotations

The developmental process pertaining to the initial formation of the tricuspid valve from unspecified parts. This process begins with the specific processes that contribute to the appearance of the discrete structure and ends when the structural rudiment is recognizable.

Identifier: GO:0003195
Parent terms: is a atrioventricular valve formation; part of tricuspid valve morphogenesis
Aspect: biological process
Evidence codes: IEA electronic annotation

Genes annotated directly (1):
- ZFPM1 (zinc finger protein, FOG family member 1): involved in, IEA
